end stage renal disease
Mus musculus, Rat Genome Database disease ontology annotations

A chronic kidney disease is characterized by non-functioning kidneys, as the final stage in chronic kidney disease.

Identifier: DOID:783
Synonyms: chronic kidney failure; end stage kidney disease; end stage renal failure; ESRD; STAGE 5 CHRONIC KIDNEY DISEASE
Parent terms: is a chronic kidney disease
Child terms with annotated genes: Frasier syndrome (1)
Evidence codes: IAGP association of genotype and phenotype; IDA direct assay; IMP mutant phenotype; ISO sequence orthology

Genes annotated directly (193):
- Abca1: ISO from CTD PMID:19878707 | ameliorates, ISO PMID:19878707
- Abcb1a: ISO PMID:17135344
- Abcb1b: ISO PMID:17135344
- Abcc2: ISO PMID:17135344
- Abcc3: ISO PMID:17135344
- Abcg1: ISO from CTD PMID:19878707; ISO PMID:19878707
- Acat1: ISO from CTD PMID:19878707; ISO PMID:19878707
- Ace: ISO from CTD PMID:10099885; ISO from GAD PMID:15118671; ISO PMID:20149750 | susceptibility, ISO PMID:16385653 | treatment, ISO PMID:14586729
- Adipoq: ISO from CTD PMID:19539174; ISO PMID:24028144
- Adipor1: ISO from CTD PMID:19539174; ISO PMID:24028144
- Adipor2: ISO PMID:24028144
- Adrb2: ISO PMID:9730702
- Ager: ISO PMID:21822023
- Agt: ISO from GAD PMID:15118671
- Agtr2: IMP PMID:19212419; ISO PMID:20149750
- Alb: ISO from CTD PMID:11938814 | disease progression, ISO PMID:11849406
- Apoa1 (apolipoprotein A-I): ISO PMID:18079481; ISO PMID:22515595 | treatment, IDA PMID:20488818
- Apoc2: ISO PMID:8139482
- Apoc3: ISO PMID:10822722; ISO PMID:8139482
- Apoe: IMP PMID:21705678; ISO PMID:21332332
- Arg2 (arginase type II): ISO PMID:16809898
- Bcl2: treatment, ISO PMID:20424483
- Bdkrb1 (bradykinin receptor, beta 1): ISO PMID:10604543 | resistance, ISO PMID:9555662
- Becn1: ISO PMID:24090408
- Bglap: ISO PMID:17365904; ISO PMID:20845051
- Bnip3: ISO PMID:24090408
- C6: severity, ISO PMID:11912252
- Casr: ISO PMID:17537980
- Cat: ISO from CTD PMID:16518626; ISO PMID:20007347
- Cbr1: ISO from CTD PMID:26282591
- Ccl2: ISO PMID:12080327; ISO from CTD PMID:19420110 | susceptibility, ISO PMID:17982227 | treatment, ISO PMID:18797164
- Ccl3: ISO PMID:22613545
- Ccl5: ISO PMID:19535570
- Ccr1 (C-C motif chemokine receptor 1): IMP PMID:22916017
- Ccr5: ISO PMID:19535570
- Cd2ap: IAGP from MouseDO
- Cd40: severity, ISO PMID:20846521 | treatment, ISO PMID:12941150
- Cd40lg: ISO PMID:19019166
- Cd46: ISO from ClinVar PMID:25741868
- Cd68: ISO from CTD PMID:19539174
- Cfb: IMP PMID:17522263 | severity, ISO PMID:1837062
- Cfi: ISO from ClinVar PMID:24036952
- Chga: ISO PMID:18235090; ISO PMID:20730520
- Col1a1: ISO PMID:25782334
- Col3a1: ISO PMID:19424605
- Col4a3: ISO PMID:19357112
- Col4a4: ISO from ClinVar PMID:12028435; ISO PMID:19357112
- Col4a5: ISO from ClinVar PMID:12028435
- Coq8b: ISO from ClinVar PMID:17576681
- Cpt1a: ISO from CTD PMID:19878707; ISO PMID:19878707
- Crb2: ISO from ClinVar PMID:25557779
- Crp: ISO from CTD PMID:19539174 | disease progression, ISO PMID:22865783
- Csf1: ISO PMID:11340249
- Ctla4: ISO PMID:15708894
- Ctns: ISO from ClinVar PMID:12204010
- Cxcr1: ISO PMID:20649681
- Cxcr2: ISO PMID:23615182
- Cyba: ISO from CTD PMID:19420110; ISO PMID:19420110
- Cybb: ISO PMID:15550752; ISO from CTD PMID:19420110
- Cyp1a1: ISO PMID:12039987; ISO PMID:23619522
- Cyp2b10: ISO from CTD PMID:15248218
- Cyp2c29: ISO PMID:18769365
- Cyp2c38: ISO from CTD PMID:15248218
- Cyp2c52-ps: ISO PMID:11158222
- Cyp2c55 (cytochrome P450, family 2, subfamily c, polypeptide 55): ISO PMID:11158222; ISO PMID:8531418
- Cyp2c66: ISO PMID:18769365
- Cyp3a11: ISO PMID:12039987
- Ddc: ISO PMID:19167406
- Dgke: ISO from ClinVar PMID:23274426
- Drd1: treatment, ISO PMID:18402547
- Drd2: ISO PMID:18366720
- Edn1: ISO PMID:8441230
- Enpp1: ISO PMID:18184924
- Ephx2: disease progression, IMP PMID:20694143
- Epo: ISO from CTD PMID:16707910
- Epor: ISO PMID:27468524
- F2: treatment, ISO PMID:22473220
- F5: ISO PMID:19520684
- Fabp1: ISO from CTD PMID:19878707 | ameliorates, ISO PMID:19878707
- Fabp2: ISO PMID:16249461
- Fasn: ISO from CTD PMID:19878707
- Fcgr2b: ISO PMID:15266033
- Fgb: treatment, ISO PMID:19352213
- Fn1: ISO PMID:6665521
- Gata3: ISO from ClinVar PMID:25741868; ISO from CTD PMID:26970513
- Gatm: ISO from ClinVar PMID:25741868
- Gckr: ISO PMID:21980298
- Ghrl: ISO PMID:18809976
- Glis2: ISO from ClinVar
- Glo1: severity, ISO PMID:20185929
- Gsr: ISO PMID:20181004; ISO PMID:6463365
- Gstm1: ISO PMID:24339523
- Gstt1: susceptibility, ISO PMID:15492856
- Gtpbp4: ISO PMID:11316846
- Guca2b: ISO from CTD PMID:15780094
- Hamp: ISO from CTD PMID:16929540; ISO PMID:19212416; ISO PMID:20631677
- Hbegf: ISO from CTD PMID:21937979
- Hmgcr: ISO from CTD PMID:19878707; ISO PMID:19878707; ISO PMID:21119529
- Hmox1 (heme oxygenase 1): ISO from CTD PMID:22622455
- Icam1: ISO PMID:20820841
- Igf1 (insulin-like growth factor 1): ISO from CTD PMID:10198369
- Il1a (interleukin 1 alpha): ISO PMID:12631337; ISO PMID:12837270
- Il1b: ISO PMID:20199183; ISO PMID:22031851
- Il1rn (interleukin 1 receptor antagonist): ISO PMID:12837270; ISO PMID:16556139; ISO PMID:20551628 | disease progression, ISO PMID:17224277 | susceptibility, ISO PMID:16766392
- Il20: ISO PMID:18639518
- Il6: ISO from CTD PMID:19539174
- Insig2 (insulin induced gene 2): ISO PMID:19878707
- Invs: ISO from ClinVar PMID:25741868
- Iqcb1: ISO from ClinVar PMID:15723066
- Irs1: ISO PMID:22942179
- Itga8: ISO PMID:18277079
- Itgb3: ISO PMID:19368146
- Keap1: ISO PMID:20007347
- Kl: ISO PMID:11162628; ISO PMID:9731228
- Klk1: ISO PMID:11849458
- Lcat: ISO PMID:15280162
- Lcn2: onset, ISO PMID:22542304
- Lep: ISO PMID:9294834
- Lipc: ISO PMID:8636395
- Lmx1b: ISO from ClinVar
- Lpin1: ISO PMID:14718385
- Lpl: ISO PMID:22009636
- Lrp2: ISO PMID:15266031
- Mbl2: ISO PMID:16801331
- Mlxipl: ISO from CTD PMID:19878707 | ameliorates, ISO PMID:19878707
- Mmp10: ISO PMID:19886850
- Mmp1a: severity, ISO PMID:19221176
- Mmp1b: severity, ISO PMID:19221176
- Mmp2: ISO PMID:19886850
- Mmp3: severity, ISO PMID:19221176
- Mpo: disease progression, ISO PMID:20638167
- Msc (musculin): susceptibility, ISO PMID:19929986
- Msr1: ISO from CTD PMID:19878707
- mt-Tl1: ISO from ClinVar PMID:10799437
- Mthfr: ISO PMID:25664255 | severity, ISO PMID:14737040 | susceptibility, ISO PMID:17899317; ISO PMID:19520684
- Mtor: treatment, ISO PMID:22427849
- Myh9: ISO from CTD PMID:18794854; ISO PMID:18794854; ISO PMID:19177153; 3 more
- Nat2: ISO PMID:20007296
- Ncf1: ISO from CTD PMID:19420110
- Nfkb1: ISO from CTD PMID:19420110
- Ngf: ISO from CTD PMID:24244623 | treatment, ISO PMID:19169037
- Nherf1: ISO from ClinVar PMID:25741868
- Nos1: ISO PMID:17200156 | treatment, ISO PMID:23185775
- Nos3: ISO PMID:18089446 | susceptibility, ISO PMID:12701818
- Nox4: ISO from CTD PMID:19420110
- Nphs1: disease progression, ISO PMID:19389856
- Nppb (natriuretic peptide type B): ISO PMID:7606877
- Nppc: ISO PMID:8117275; ISO PMID:8743538
- Nr3c1: ISO PMID:18591458
- Ocrl: ISO from ClinVar PMID:19390221
- Olr1 (oxidized low density lipoprotein (lectin-like) receptor 1): ISO PMID:12661921
- Pax2 (paired box 2): ISO from CTD PMID:16631587
- Pgf: ISO PMID:16543713
- Pkd1: ISO from ClinVar PMID:11115377
- Pkhd1: ISO from ClinVar PMID:16133180
- Pla2g7: ISO PMID:16421163
- Plau (plasminogen activator, urokinase): ISO PMID:15506291; ISO PMID:19926968 | severity, ISO PMID:22683425 | treatment, ISO PMID:17869326
- Plaur: ISO PMID:19926968
- Poc1a: ISO from ClinVar PMID:25741868
- Postn: ISO PMID:22167593
- Ppara: ISO from CTD PMID:19878707
- Pparg: disease progression, ISO PMID:18467141
- Ptgs1: ISO from CTD PMID:19420110
- Ptgs2: ISO from CTD PMID:19420110
- Pth: ISO PMID:23548814 | severity, ISO PMID:23243213
- Rela: ISO PMID:18077597; ISO from CTD PMID:19420110
- Retn: ISO from CTD PMID:19539174 | severity, ISO PMID:22421264
- Rnls (renalase, FAD-dependent amine oxidase): ISO PMID:15841207
- Scaf1 (SR-related CTD-associated factor 1): ISO PMID:19878707
- Scap (SREBF chaperone): multiple interactions, ISO PMID:19878707
- Scarb1: ISO from CTD PMID:19878707 | ameliorates, ISO PMID:19878707
- Serpine1: ISO from CTD PMID:19420110 | treatment, ISO PMID:26903149
- Slc22a2: ISO PMID:12110012; ISO PMID:23280877
- Slc34a1: ISO PMID:15452708
- Slc9a5: resistance, ISO PMID:10642288
- Soat2: ISO PMID:12217884
- Srebf1: ISO from CTD PMID:19878707
- Srebf2: ISO PMID:16814791; ISO from CTD PMID:19878707
- Tbx21: ISO from CTD PMID:26970513
- Tgfb1: ISO PMID:10919844; ISO from CTD PMID:19420110
- Thbd: IDA PMID:22129968; ISO PMID:21873362
- Tlr2: ISO PMID:20729266
- Tlr4 (toll-like receptor 4): ISO PMID:20729266
- Tmem67: ISO from ClinVar PMID:25741868
- Tnf (tumor necrosis factor): ISO from CTD PMID:19539174; ISO PMID:22266663
- Tnfrsf11b (tumor necrosis factor receptor superfamily, member 11b (osteoprotegerin)): severity, ISO PMID:21479768
- Tnfrsf1a: ISO PMID:22266663
- Tnfrsf1b: ISO PMID:22266663
- Ucp2 (uncoupling protein 2 (mitochondrial, proton carrier)): ISO PMID:18242170 | susceptibility, ISO PMID:19406964
- Umod: ISO from ClinVar PMID:12414825
- Vwf: ISO PMID:22091998 | disease progression, ISO PMID:22189209 | treatment, ISO PMID:21378155
- Wt1: ISO from ClinVar PMID:15665984
- Zmiz1: susceptibility, ISO PMID:19929986

Shown not to apply (7):
- Bdkrb1 : no association, ISO PMID:10809796
- Il1a : no association, ISO PMID:20551628
- Il1b : no association, ISO PMID:20551628
- Mmp1a : no association, ISO PMID:22401717
- Mmp1b : no association, ISO PMID:22401717
- Mthfr : no association, ISO PMID:19520069
- Sell (selectin, lymphocyte): no association, ISO PMID:22119815
